polycystic kidney disease 1
Homo sapiens, GenCC gene-disease validity submissions

Identifier: MONDO:0008263

Genes (1):
- PKD1 (polycystin 1, transient receptor potential channel interacting): strong (autosomal dominant, Genomics England PanelApp); strong (autosomal dominant, Labcorp Genetics (formerly Invitae)) PMID:17582161 PMID:20177400; definitive (autosomal dominant, Laboratory for Molecular Medicine)
